Organism: Rattus norvegicus
Source: miEAA, KEGG mature

microRNAs (27):
- rno-miR-15b-5p
- rno-miR-1-3p
- rno-miR-16-5p
- rno-miR-30c-5p
- rno-miR-129-5p
- rno-miR-206-3p
- rno-miR-26b-5p
- rno-miR-29a-3p
- rno-miR-338-3p
- rno-miR-26a-5p
- rno-miR-322-5p
- rno-miR-212-3p
- rno-miR-351-5p
- rno-miR-133a-3p
- rno-miR-98-5p
- rno-miR-21-5p
- rno-miR-499-5p
- rno-miR-216a-5p
- rno-miR-181a-5p
- rno-miR-21-3p
- rno-miR-34a-5p
- rno-miR-30a-5p
- rno-miR-30b-5p
- rno-miR-144-3p
- rno-miR-132-3p
- rno-miR-320-3p
- rno-miR-145-5p

microRNA set: p53 signaling pathway
